Organism: Homo sapiens
Source: Gene Ontology annotations
Aspect: molecular function
Evidence codes: IBA biological aspect of ancestor; IDA direct assay; IEA electronic annotation

Genes annotated directly (2):
- SLC16A1 (solute carrier family 16 member 1): enables, IDA PMID:12946269; IBA; IEA
- SLC16A3 (solute carrier family 16 member 3): enables, IDA PMID:11101640; IBA; IEA

GO term: lactate:proton symporter activity
Enables the transfer of a solute or solutes from one side of a membrane to the other according to the reaction: lactate (out) + H+ (out) = lactate (in) + H+ (in).
Identifier: GO:0015650
Synonyms: lactate:hydrogen porter activity; lactate:hydrogen symporter activity; lactate:proton porter activity
Parent terms: is a lactate transmembrane transporter activity; is a solute:proton symporter activity; is a secondary active monocarboxylate transmembrane transporter activity
